resistance to chemicals: absent (fluconazole)
Saccharomyces cerevisiae S288C, Saccharomyces Genome Database phenotype annotations

Parent terms: is a resistance to chemicals: absent

Genes whose perturbation gives this phenotype (1):
- PDR5 (ATP-binding cassette multidrug transporter PDR5): reduction of function, classical genetics PMID:24333836
